# Regulatory T(Treg) cell, Spleen, Colorectal Cancer

Organism: Homo sapiens
Source: CellMarker 2.0
Tissue: Spleen
Condition: Colorectal Cancer

Marker genes (2):
- FOXP3 (forkhead box P3): experiment (PMID 31610266)
- IL2RA (interleukin 2 receptor subunit alpha): experiment (PMID 31610266)

Cell Ontology: CL:0000815
Papers: Single-cell transcriptome analysis reveals tumor immune microenvironment heterogenicity and granulocytes enrichment in colorectal cancer liver metastases. Cancer letters 2019 (PMID 31610266)
